Gene list: bcl3
Species: Homo sapiens
Database: Harmonizome dataset GeneRIF Biological Term Annotations
Description: B-cell CLL/lymphoma 3. This gene is a proto-oncogene candidate. It is identified by its translocation into the immunoglobulin alpha-locus in some cases of B-cell leukemia. The protein encoded by this gene contains seven ankyrin repeats, which are most closely related to those found in I kappa B proteins. This protein functions as a transcriptional co-activator that activates through its association with NF-kappa B homodimers. The expression of this gene can be induced by NF-kappa B, which forms a part of the autoregulatory loop that controls the nuclear residence of p50 NF-kappa B. [provided by RefSeq, Jul 2008] (NCBI Entrez Gene Database, 602)
Set type: biological term
Association: gene-biological term associations from literature-supported statements describing functions of genes
Measurement: association by literature curation

Genes (28):
- TIMP2 (TIMP metallopeptidase inhibitor 2)
- STAT3 (signal transducer and activator of transcription 3)
- PPARGC1A (PPARG coactivator 1 alpha)
- PSMB1 (proteasome 20S subunit beta 1)
- UBE2L3 (ubiquitin conjugating enzyme E2 L3)
- IRS3P (insulin receptor substrate 3, pseudogene)
- MTOR (mechanistic target of rapamycin kinase)
- CRTC3 (CREB regulated transcription coactivator 3)
- ID1 (inhibitor of DNA binding 1)
- RHBDD1 (rhomboid domain containing 1)
- BCL3 (BCL3 transcription coactivator)
- JUN (Jun proto-oncogene, AP-1 transcription factor subunit)
- NFKB1 (nuclear factor kappa B subunit 1)
- ESR1 (estrogen receptor 1)
- BCL10 (BCL10 immune signaling adaptor)
- CYLD (CYLD lysine 63 deubiquitinase)
- HDAC1 (histone deacetylase 1)
- BCL2 (BCL2 apoptosis regulator)
- RELA (RELA proto-oncogene, NF-kB subunit)
- PPARA (peroxisome proliferator activated receptor alpha)
- ID2 (inhibitor of DNA binding 2)
- NFKB2 (nuclear factor kappa B subunit 2)
- FBXW7 (F-box and WD repeat domain containing 7)
- CCND1 (cyclin D1)
- IL6 (interleukin 6)
- CTBP1 (C-terminal binding protein 1)
- TP53 (tumor protein p53)
- TNF (tumor necrosis factor)
